Set: Zinc (II) ion
Species: Homo sapiens
Database: Harmonizome dataset HMDB Metabolites of Enzymes
Link: http://www.hmdb.ca/metabolites/HMDB01303
Set type: metabolite
Association: protein-metabolite associations by manual literature curation
Measurement: association by literature curation

Genes (81):
ACE, ADAMTS2, ADH1A, ADH1B, ADH1C, ADH5, ADH6, ADH7, AKR1A1, ALDOA, ALDOB, ALDOC, ANPEP, BMP1, CA1, CA12, CA13, CA2, CA3, CA4, CA5A, CA5B, CA6, CA7, CA8,
CA9, CHAMP1, CPA3, CPA5, CPA6, CPB1, CPB2, CPD, CPN1, CPN2, DPEP1, ENPEP, GLI3, GRK1, GRK2, GRK3, GRK7, IDE, LAP3, LIN28A, LNPEP, MME, MMP1, MMP9, MPI,
MTR, NLN, PC, PLAG1, PLD2, PMPCA, PRDM2, RNPEP, RREB1, SLC30A5, SOD1, SOD2, SOD3, TRPS1, ZBTB16, ZBTB17, ZEB1, ZFP64, ZFY, ZHX1, ZIC3, ZKSCAN1, ZNF146, ZNF148, ZNF224,
ZNF24, ZNF33B, ZNF346, ZNF43, ZNF75D, ZRANB2
